microRNA set: nucleotide catabolic process (GO:0009166)
Species: Mus musculus
Database: miEAA, GO Annotations indirect mature

microRNAs (2):
mmu-miR-19b-3p, mmu-miR-301b-3p
